Organism: Mus musculus
Source: miEAA, miRBase Seed family mature

microRNAs (1):
mmu-miR-6947-5p

microRNA set: AUCCAGU
